# Limited knee flexion

Organism: Homo sapiens
Source: Human Phenotype Ontology gene annotations

Reduced ability to flex (bend) the knee joint.

Genes with this phenotype in their diseases (5):
- FLNC (filamin C): FLNC-related handgrip and calf weakness-distal myopathy (ORPHA:63273, frequent)
- GPC6 (glypican 6): autosomal recessive omodysplasia (OMIM:258315)
- VCP (valosin containing protein): Autosomal dominant Charcot-Marie-Tooth disease type 2Y (ORPHA:435387, occasional)
- FLNA (filamin A): otopalatodigital syndrome type 1 (OMIM:311300)
- ECEL1 (endothelin converting enzyme like 1): distal arthrogryposis type 5D (OMIM:615065, 10/10)

Identifier: HP:0006389
Parent terms: is a Limitation of knee mobility
